# positive regulation of dermatome development (GO:0061184)

Organism: Homo sapiens
Source: miEAA, GO Annotations indirect mature

microRNAs (55):
hsa-miR-6817-3p, hsa-miR-4455, hsa-miR-24-3p, hsa-let-7e-5p, hsa-miR-2276-5p, hsa-miR-129-1-3p, hsa-miR-148a-3p, hsa-miR-34a-5p, hsa-miR-128-3p, hsa-miR-16-5p, hsa-miR-4691-5p, hsa-miR-642a-5p, hsa-let-7a-5p, hsa-miR-30d-3p, hsa-miR-574-5p, hsa-miR-103a-3p, hsa-miR-200b-3p, hsa-miR-3124-3p, hsa-miR-148b-3p, hsa-miR-4328, hsa-miR-132-3p, hsa-miR-129-2-3p, hsa-miR-4723-3p, hsa-miR-527, hsa-miR-6867-5p,
hsa-miR-3615, hsa-miR-6792-3p, hsa-miR-30e-3p, hsa-miR-670-3p, hsa-miR-149-3p, hsa-miR-7110-3p, hsa-miR-129-5p, hsa-miR-139-5p, hsa-miR-29c-3p, hsa-miR-6814-3p, hsa-miR-128-1-5p, hsa-miR-6872-5p, hsa-miR-6892-3p, hsa-miR-181a-5p, hsa-miR-122-5p, hsa-miR-124-3p, hsa-miR-6769b-3p, hsa-miR-30a-3p, hsa-miR-491-5p, hsa-miR-548an, hsa-miR-1238-3p, hsa-miR-29c-5p, hsa-miR-4469, hsa-miR-6873-3p, hsa-miR-518a-5p,
hsa-miR-152-3p, hsa-miR-22-3p, hsa-miR-6749-3p, hsa-miR-3183, hsa-miR-15a-5p
